Organism: Homo sapiens
Source: ChEA3 tissue library, other lower GI
Content: genes co-expressed with the factor in samples of this tissue

Co-expressed genes (300):
ZBTB10, RP3-382I10.7, RLIG1, C10orf88, POLR3G, NAALAD2, SEPTIN14, CHORDC1, KLF8, TM4SF18, ZBED8, TAS2R20, ZNF781, MSANTD2, ZNF214, SPATA9, SIKE1, VNN3P, ZFAND6, ZNF443, WDSUB1, WDR5B, TMEM167A, USP9YP21, ZNF682,
AACSP1, TAF1B, RP4-800G7.3, UBN2, PIK3R1, RP11-278C7.1, PDE6C, SINHCAF, RANBP3L, GPR85, PP2D1, FOXD4L5, RP11-64D22.1, RP11-474D14.2, WDR35, CTC-493P15.2, AASDHPPT, RORA, PRTG, ZNF182, BET1, SLFN12, ZNF721, PSMD12, JRKL,
VN1R83P, TMEM167B, MTCYBP14, ERI1, ZFP37, ARL14EP, SMC5, RGS22, AC008914.1, EMC2, AL354822.1, KLHDC1, CATSPERE, PAIP2B, TUBE1, AC007000.10, SHC4, ZNF626, UBE2W, SAMD3, TM6SF1, ELK4, PCDHB15, ZNF816-ZNF321P, ZNF680,
CNTN3, CTD-2331H12.5, EFCAB7, TRIM23, RP11-526D8.11, CTNNAL1, TRMT13, ZNF253, MFAP3L, ASB4, CCDC117, KATNBL1, STAM2, UBE2Q2, ZFYVE16, SNRNP48, DDX6, TAF13, ZNF84, RP11-192M23.1, TRIM60P18, CDH12P2, TDRD6, SPDYA, PCNP,
RNF180, CTD-2623N2.3, ALKBH8, DPY19L2P1, POLI, ARFIP1, ZNF727, ZNF107, RP3-468K18.6, DIMT1, LIPI, PMS1, BNIP3P17, KCNG3, KANSL1L, KRR1P1, CTD-2062A1.2, TRIQK, CARF, NAA50, PIGF, CLK4, TIGD7, ZMYM5, AASDH,
RP11-255H23.2, RGR, ZNF195, CBR4, AKAP19, RFXAP, TRNT1, CEP44, GOLT1B, CTDSPL2, NOXRED1, RP13-210D15.8, SAR1A, ZNF852, TMEM232, CLK1, PRKAA2, NR2C1, UFM1, LARP4, ZNF441, EIF4E, RP11-366M4.11, IKZF5, ZBTB6,
ACSS3, TAS2R14, THOC1, ATPSCKMT, GORAB, GPR135, SFPQ, CALM2P2, IFT80, PNPLA8, DENR, CCNYL2, AC008746.5, SPATA2P1, ZNF670, KBTBD3, POLG2, AL596220.1, LONRF1, SYT14, NUFIP2, APPBP2, CYYR1, VCPKMT, ZNF676,
ZNF37BP, RP11-814E24.3, KLRC4, LRRC70, CLHC1, RP11-573M3.3, RP11-536L3.4, PCDHB12, CHIC1, RP11-488L18.4, TAFA2, SPCS3, CTD-2062F14.2, RANBP6, SPATA7, SOCS4, ZNF572, TLCD4-RWDD3, SPIN3, ZNF493, INSL4, PSMD6, RPE, NDUFAF6, TRA2A,
ZBED5, PPP2R5E, DCAF17, HSDL1, EIF4EP1, RRM2P3, NAA16, RP11-724O16.1, RP11-397J20.1, FGFR1OP2, ZSCAN4, SLC68A2P, BCLAF1, DEFB122, OSTCP1, ALG10B, ZNF429, CCDC82, TRIM33, PARPBP, ZNF812P, SLC33A1, LEPR, TXNDC9, SPMIP3,
MOB1B, MTND4P26, ARPP19, SCAF11, BNIP3P39, DCD, ZNF624, GGNBP1, RP1-224A6.8, KIAA1586, ZNF230, TSSK4, B3GALNT1, MIER1, ZNF595, KATNAL1, RP11-219A15.1, ZNF248, ECM2, PABPC5, RP11-30L15.4, RP5-1049G16.4, RP11-110I1.5, IFNW1, MYSM1,
MBIP, GTF2H2C_2, LRRC39, RP11-562I5.1, RP1-39G22.4, POLE2, UBE2K, ALG6, RAB28, MTMR7, SMC6, MSANTD4, CBLL1, FCF1P8, RP11-537E18.1, ZNF709, DYNC2LI1, TRMT5, TEX30, ERICH6B, FAM199X, SLC22A16, PIGN, TGDS, PCDHB4,
ZFP28, BNIP3P26, CTD-2561J22.2, PAQR3, PFN1P2, SLC66A3, POT1, ZNF763, CDC42, NUDT13, SOX5, AC069282.6, GOLGA8J, DHX36, AC079753.4, BMS1P16, PPM1L, ZNF449, LYPLAL1, DNAJB14, EFCAB13, ACSBG2, ZBTB1, RP11-382D8.3, YIPF6

Transcription factor: ZNF433 (zinc finger protein 433)
